# X11-like protein binding (GO:0042988)

Organism: Mus musculus
Source: miEAA, GO Annotations indirect mature

microRNAs (2):
- mmu-miR-451a
- mmu-miR-9-5p
